Curated Gene Ontology annotations of one organism
Evidence codes: ISS sequence or structural similarity

methionyl-tRNA formyltransferase activity (molecular function, GO:0004479)
- fmt (Methionyl-tRNA formyltransferase): enables, ISS

Organism: Rickettsia rickettsii
